Organism: Rattus norvegicus
Source: Gene Ontology annotations
Aspect: biological process
Evidence codes: IBA biological aspect of ancestor; IEA electronic annotation; ISO sequence orthology; ISS sequence or structural similarity

Genes annotated directly (9):
- Abcd4 (ATP binding cassette subfamily D member 4): involved in, IEA; ISO
- Amn (amnion associated transmembrane protein): acts upstream of or within, ISO | involved in, IEA; ISO
- Cubn (cubilin): acts upstream of or within, ISO | involved in, ISO
- Mmaa: acts upstream of or within, ISO | involved in, ISO
- Mmab: involved in, IEA; ISO
- Mmachc: involved in, IBA; ISO
- Mmadhc: acts upstream of or within, ISO | involved in, IEA; ISS; IBA; ISO
- Mtr (5-methyltetrahydrofolate-homocysteine methyltransferase): involved in, ISO
- Mtrr (5-methyltetrahydrofolate-homocysteine methyltransferase reductase): involved in, IEA; ISO

GO term: cobalamin metabolic process
The chemical reactions and pathways involving cobalamin (vitamin B12), a water-soluble vitamin characterized by possession of a corrin nucleus containing a cobalt atom.
Identifier: GO:0009235
Synonyms: cobalamin metabolism; vitamin B12 metabolic process; vitamin B12 metabolism
Parent terms: is a tetrapyrrole metabolic process
Child terms with annotated genes: cobalamin catabolic process (1)
